Fried syndrome
Homo sapiens, Orphanet rare diseases and associated genes

Fried syndrome is a rare X-linked mental retardation (XLMR) syndrome characterized by psychomotor delay, intellectual deficit, hydrocephalus, and mild facial anomalies.

Identifier: ORPHA:85335
Parent terms: is a Multiple congenital anomalies/dysmorphic syndrome-intellectual disability; is a Genetic multiple congenital anomalies/dysmorphic syndrome-intellectual disability

Associated genes (1):
- AP1S2 (adaptor related protein complex 1 subunit sigma 2): disease-causing germline mutation(s), PMID:17617514
